H4K20me1_CD14-positive monocyte_hg19_1
Homo sapiens, Harmonizome dataset ENCODE Histone Modification Site Profiles

Set type: histone modification site profile
Association: gene-histone modification site profile associations by modification of histone near gene in cell line
Measurement: histone DNA-binding by ChIP-seq

Genes (2774):
AACS, AAGAB, AAR2, AARSD1, ABAT, ABCA2, ABCC10, ABCC5, ABCD4, ABCF2, ABHD11, ABHD17B, ABHD3, ABHD6, ABHD8, ABI3, ABLIM2, ABRACL, ABRAXAS2, ABTB1, ABTB2, ABTB3, ACAD10, ACADM, ACADVL,
ACD, ACOT7, ACOX3, ACTL10, ACTL6A, ACTR10, ACY1, ADAM19, ADAM8, ADAMTS13, ADAP2, ADAT3, ADCK5, ADCY4, ADCY9, ADGRB2, ADGRG5, ADHFE1, ADM5, ADORA1, AEN, AFG3L2, AGAP2, AGER, AGGF1,
AGPAT4, AGRN, AHNAK2, AHSA1, AIFM1, AIRIM, AK2, AK5, AKAP5, AKAP8, AKR1A1, AKT1S1, AKT3, AKTIP, ALAS1, ALDH2, ALDH3A2, ALDH4A1, ALDH9A1, ALG2, ALG3, ALKBH7, ALMS1, ALOX5AP, ALOXE3,
ALS2CL, ALYREF, AMBRA1, ANAPC13, ANAPC2, ANAPC4, ANGPTL2, ANGPTL7, ANKAR, ANKIB1, ANKLE1, ANKMY1, ANKRD10, ANKRD2, ANKRD22, ANKRD30BL, ANKRD33B, ANKRD52, ANKRD54, ANKZF1, ANO5, ANP32A, ANP32A-IT1, ANTKMT, ANXA4,
AOC2, AP1G1, AP2A1, AP2S1, APCDD1, APEX1, API5, APOL6, APP, APRT, AQP11, AQR, ARB2A, ARGFXP2, ARHGAP10, ARHGAP18, ARHGAP27, ARHGAP27P1, ARL1, ARL4A, ARL6IP1, ARL9, ARMC1, ARMC12, ARMC5,
ARMCX3, ARMH1, ARRDC2, ARRDC3, ARRDC5, ARSA, ARSK, ARTN, ASB13, ASB16-AS1, ASB7, ASCC1, ASH1L, ASH2L, ASIC1, ASPHD1, ATAD1, ATAD3B, ATF1, ATF4, ATF7, ATG13, ATG16L2, ATG2A, ATG2B,
ATG3, ATG4C, ATG4D, ATG9A, ATIC, ATMIN, ATP10A, ATP11C, ATP13A1, ATP2A1, ATP5F1C, ATP5F1D, ATP5ME, ATP5MJ, ATP5PB, ATP5PF, ATP6AP1, ATP6V0A2, ATP8B2, ATPAF1, ATPAF2, ATXN1L, AURKAIP1, AURKAP1, AVPI1,
B3GALNT2, B3GNT4, B4GALT2, B4GALT4, B4GALT6, B4GALT7, B9D1, BAG3, BAHCC1, BAIAP2, BAIAP3, BANF1, BAP1, BARX1, BAX, BAZ1B, BBS2, BCCIP, BCDIN3D, BCKDHA, BCKDK, BCL2, BCL2L15, BCL3, BCLAF3,
BDP1, BEST4, BET1L, BICDL3P, BICRAL, BLOC1S4, BLOC1S6, BLTP1, BLTP3A, BLVRB, BMI1, BMX, BOP1, BORA, BRAP, BRAT1, BRD8, BRI3BP, BRICD5, BRIX1, BRMS1, BROX, BST2, BTBD6, BTRC,
BUD13, BYSL, C10orf95, C11ORF48, C11orf68, C12orf57, C15orf61, C15orf62, C18ORF21, C18orf32, C19orf53, C1orf174, C1orf216, C1orf50, C1QBP, C21orf58, C22orf15, C2orf68, C2orf69, C2orf76, C3orf52, C3orf62, C4orf33, C5orf22, C5orf24,
C8orf33, C8orf76, C9orf78, C9orf85, CA2, CABLES2, CABP1, CACNA1G, CACNB1, CACTIN, CAD, CAGE1, CALCOCO1, CAMK1, CAMK2N2, CAMKK1, CAMSAP1, CAMSAP2, CAPN10, CAPN15, CAPNS2, CARD16, CARM1, CARNMT1, CASC2,
CASP2, CASP8, CASP9, CASTOR1, CASTOR3P, CATSPERQ, CBARP, CBFA2T2, CBR1, CBX1, CBX4, CBX7, CC2D1B, CCAR2, CCDC102A, CCDC126, CCDC127, CCDC142, CCDC148, CCDC25, CCDC47, CCDC51, CCDC59, CCDC92, CCDC97,
CCL27, CCNC, CCNDBP1, CCNYL1, CCT2, CCT4, CCT6A, CCZ1B, CD38, CD40, CD68, CD7, CD70, CD99P1, CDC16, CDC25B, CDC27, CDC37, CDC42EP2, CDC42EP5, CDCA2, CDCA4, CDCA8, CDH15, CDH23,
CDHR5, CDIP1, CDK10, CDK12, CDK5R1, CDK5RAP1, CDKN1C, CDKN2D, CDR2, CDS1, CDS2, CDYL2, CEACAM6, CEBPD, CEL, CELF6, CELSR3, CENPK, CENPL, CENPN, CENPP, CENPT, CEP104, CEP19, CEP43,
CEP76, CEP95, CERS1, CETN2, CFAP141, CFAP20, CFAP276, CFAP410, CFAP58, CFAP61, CFAP77, CFD, CFDP1, CFL1P1, CFP, CGN, CHCHD1, CHCHD4, CHCHD7, CHD5, CHD9, CHEK2, CHKA, CHKB, CHKB-CPT1B,
CHML, CHMP1A, CHMP1B, CHMP6, CHRAC1, CHRNB2, CHST12, CHST2, CHUK, CIC, CIDEB, CIDECP1, CILK1, CIRBP-AS1, CISD3, CITED1, CKAP5, CLCF1, CLCN7, CLEC16A, CLEC7A, CLIC3, CLK2, CLMB, CLP1,
CLPX, CLTB, CMAS, CMC2, CMPK1, CMPK2, CNIH2, CNOT10, CNST, CNTRL, COASY, COG1, COG7, COL20A1, COMMD1, COMMD6, COMMD7, COMMD8, COPE, COPRS, COPS3, COPS7A, COPS9, COQ4, COQ8B,
CORIN, COX16, COX5A, COX5B, COX6A1, COX7C, COX8A, CPNE3, CPNE5, CPOX, CPSF3, CPT1B, CPT1C, CRABP2, CRAMP1, CRAT, CRBN, CREB3L2, CREG1, CREG2, CRIP1, CRIP2, CRIPT, CROCC, CRYZ,
CRYZL1, CSF2RB, CSK, CSKMT, CSPG5, CSRNP2, CSTF2T, CTBS, CTHRC1, CTNNAL1, CTNNBIP1, CTR9, CTTN, CUL9, CUTA, CXCL8, CXCR3, CXXC1, CYB561A3, CYB561D2, CYB5R1, CYB5R5, CYCS, CYCSP52, CYP26C1,
CYTH2, D2HGDH, DALRD3, DAP3, DAPK2, DAPK3, DARS2, DAZAP2, DBI, DBIL5P, DBN1, DBR1, DCAF1, DCAF10, DCAF13, DCAF15, DCAKD, DCLRE1A, DCPH1, DCTN1, DCTN2, DCXR, DDA1, DDIT4, DDN,
DDX1, DDX28, DDX41, DDX42, DDX46, DDX49, DDX5, DDX52, DDX55, DDX56, DEAF1, DENND10, DENND10P1, DENND11, DENND6B, DEPDC5, DESI1, DEXI, DFFB, DGCR6L, DGCR8, DGKE, DGKH, DHFR, DHH,
DHPS, DHRS3, DHRS4, DHRS4-AS1, DHTKD1, DHX29, DHX30, DHX38, DHX40, DHX8, DIMT1, DIPK1B, DIS3, DISP2, DKC1, DKK4, DLG4, DLK2, DLX1, DLX2, DMAC2L, DNAAF2, DNAH3, DNAJB9, DNAJC1,
DNAJC10, DNAJC11, DNAJC17, DNAJC21, DNAJC22, DNASE1L2, DND1, DNMBP, DNMT1, DNPEP, DNTTIP1, DNTTIP2, DOCK3, DOCK4, DOCK5, DOCK9, DOLK, DOLPP1, DOP1A, DOP1B, DPAGT1, DPH2, DPM1, DPM2, DPP3,
DPP7, DPP9, DPRXP4, DQX1, DRAP1, DRC10, DRD4, DRG1, DROSHA, DSE, DSTN, DTYMK, DUS2, DUS3L, DUSP11, DUSP23, DUSP4, DUT, DVL2, DYRK1B, DYRK3, EAF2, EBAG9, ECE2, ECHDC3,
ECHS1, ECI1, ECI2, EDA, EDEM2, EDF1, EEF1B2, EEIG1, EFCC1, EFNB1, EFR3B, EGOT, EGR1, EGR3, EID1, EID3, EIF1AD, EIF2A, EIF2AK1, EIF2B3, EIF2B4, EIF2B5, EIF3D, EIF3G, EIF3K,
EIF4ENIF1, ELAPOR1, ELF4, ELK1, ELOF1, ELOVL1, ELP2, EMC6, EME1, EME2, EMG1, EML3, EMSY, ENDOG, ENSA, ENTPD6, EOLA1, EP400, EPB41L2, EPB41L4A-AS1, EPG5, EPHB6, EPS8, ERI1, ERMP1,
ERO1B, ERVK13-1, ESAM, ESD, ESF1, ESYT1, ETV4, ETV5, EVA1C, EXOC6B, EXOSC10, EXOSC4, EXOSC5, EXOSC6, EXT2, F8A1, F8A2, FAAH, FAAP100, FAF1, FAM117A, FAM174B, FAM20B, FAM219B, FAM50A,
FAM78A, FANCD2, FANCF, FANK1, FARSA, FARSB, FASTKD3, FBF1, FBL, FBLIM1, FBRS, FBXL20, FBXL6, FBXO21, FBXO3, FBXO32, FBXO39, FBXO45, FBXO46, FBXO5, FBXO6, FBXO8, FBXW2, FCHSD2, FDPSP2,
FDX2, FES, FGD6, FGF11, FGR, FHL3, FICD, FIS1, FKBP2, FKSG29, FLAD1, FLCN, FLJ23867, FLNC, FLT1, FLVCR2, FLYWCH1, FMN1, FMNL1, FMNL2, FMR1-AS1, FNBP1, FOSL1, FOXD2, FOXE1,
FOXJ2, FOXM1, FOXRED1, FPGS, FPR1, FRG1, FRMD3, FSCN3, FST, FTL, FUCA1, FUOM, FUT8, FXR2, FXYD7, FZD2, FZD5, G0S2, G6PC3, GAA, GAB3, GABARAP, GABARAPL1, GABPA, GABPB1,
GABPB1-IT1, GADD45A, GADD45B, GADD45G, GAK, GALK1, GALM, GALNT1, GALNT3, GALNT4, GALT, GANAB, GAR1, GAS5, GCAT, GCC2, GCDH, GDF1, GDPD3, GEMIN4, GFER, GFM1, GFM2, GFOD2, GFOD3P,
GFPT1, GGA3, GGCT, GGTA1P, GHRLOS, GID4, GIN1, GLI4, GLMP, GLRX3, GLT8D1, GLUD1, GM2A, GMCL1, GMDS, GMEB2, GMFB, GMPR2, GMPS, GNA11, GNA15, GNB1L, GNGT2, GNMT, GOLGA2,
GOLGA5, GOLGA7, GOLIM4, GOLM2, GON7, GOPC, GP1BA, GP6, GPATCH3, GPI, GPM6B, GPN2, GPR108, GPR135, GPR157, GPR22, GPR27, GPR33, GPR62, GPRIN1, GPRIN3, GPS1, GRAMD1A, GRAMD1B, GRB10,
GRIN2D, GRIPAP1, GSTA4, GSTCD, GSTZ1, GTF3C1, GTPBP4, GUCD1, GVINP1, GYS1, H1-0, H1-2, H1-4, H2AC19, H2AC7, H2AX, H2BC20P, H2BC5, H2BC7, H3C4, HARBI1, HAUS3, HAUS6, HAUS7, HBEGF,
HCFC1R1, HCFC2, HDAC10, HDAC8, HDGF, HDGFL2, HEATR5A, HEATR6, HECTD3, HECTD4, HES1, HES7, HEXD, HEY1, HGSNAT, HHEX, HIC1, HIF1AN, HIGD1A, HIGD1B, HIGD2A, HILPDA, HINFP, HINT1, HLA-DRB5,
HLA-DRB6, HLA-H, HLA-L, HLX, HMG20B, HMGB1, HMGN2, HOMER3, HOOK2, HOTAIRM1, HOTTIP, HOXA1, HOXA10, HOXA10-HOXA9, HOXA11, HOXA11-AS, HOXA13, HOXA2, HOXA7, HPF1, HPSE, HRAS, HS2ST1, HSBP1, HSCB,
HSDL1, HSF1, HSF2BP, HSPA6, HSPA7, HSPD1, HSPE1, HSPE1-MOB4, HTRA2, HTRA4, HUS1, HUS1B, HYCC2, HYPK, IARS1, IARS2, ICAM5, ICMT, ID1, ID2, IDE, IER2, IER5L, IFFO1, IFI6,
IFIT1, IFIT3, IFNA2, IFT46, IFT80, IFT81, IGHMBP2, IHH, IL27, IL3RA, ILF2, IMP4, INAFM1, INCA1, INCENP, INE2, ING2, ING3, ING5, INIP, INKA1, INO80, INSIG2, INSR, INTS1,
INTS10, INTS12, INTS15, INTS5, INTS8, IPO4, IPPK, IQCB1, IQCH, IQCK, IQCN, IQSEC1, IQSEC2, IRAK2, IRGQ, ISCU, ISG20L2, ITGAV, ITGB1BP1, ITGB1BP2, ITPKA, ITPKC, ITSN1, JADE1, JAG1,
JMJD4, JMJD6, JMJD8, JOSD1, JPT1, JUP, KANSL2, KATNIP, KBTBD4, KCNE3, KCNH3, KCNH4, KCNJ13, KCNJ4, KCNK15, KCTD11, KCTD13, KCTD16, KCTD17, KCTD4, KCTD7, KCTD9, KDELR1, KDM1B, KDM4A,
KDM6B, KGD4, KIAA0319L, KIAA0753, KIAA1191, KIF1A, KIF1C, KIF20A, KIF3C, KIFBP, KIFC2, KIN, KLC2, KLF2, KLF5, KLHDC3, KLHDC4, KLHL35, KLHL7, KMT5C, KNOP1, KPNA1, KREMEN2, KRI1, KRIT1,
KRTAP3-2, KRTCAP3, L2HGDH, LACTB2, LAMTOR5, LAS1L, LAT, LCMT2, LDAF1, LDHB, LDLR, LDLRAD3, LDLRAD4, LENEP, LGALS1, LGALS12, LHX3, LILRA5, LIMK1, LINC00102, LINC00235, LINC00273, LINC00852, LINC02878, LINC02908,
LINS1, LLPH, LMAN1, LMBR1, LMBRD2, LMNA, LMNB1, LMNTD2, LMO4, LOC100129550, LOC100130705, LOC100130880, LOC100287042, LOC100288181, LOC100288842, LOC100506023, LOC100506314, LOC100506548, LOC100652768, LOC155060, LOC283922, LOC285074, LOC285847, LOC286437, LOC401320,
LOC440434, LOC440700, LOC644961, LOC646471, LOC652276, LOC653486, LOC91450, LONP1, LPCAT3, LPCAT4, LRP3, LRP5L, LRP8, LRPPRC, LRRC28, LRRC3, LRRC41, LRRFIP1, LRRK1, LSM11, LSM4, LSM7, LSS, LTAP1, LTB4R,
LTB4R2, LTBP4, LTN1, LXN, LY6E, LY6E-DT, LY75, LY75-CD302, LY86-AS1, LYL1, LYPLA1, LYPLA2, LYSET, MACIR, MAD1L1, MAEA, MAGT1, MALSU1, MAMDC4, MAN1A1, MAN2B2, MAN2C1, MANF, MAP2K2, MAP3K11,
MAP3K14, MAP3K21, MAP3K6, MAP7, MAPDA, MAPK7, MAPK9, MAPKAPK5, MAPKAPK5-AS1, MAPRE2, MARS1, MARS2, MARVELD1, MAST2, MAST3, MATN1, MAVS, MBD3, MBLAC1, MBNL3, MBP, MCC, MCCC1, MCCC2, MCM3AP,
MCM3AP-AS1, MCM9, MCOLN1, MCRS1, MDGA1, MEA1, MEAF6, MEAK7, MED14, MED19, MED20, MED22, MED23, MED25, MED6, MEF2B, MERTK, METRN, METTL14, METTL17, METTL23, METTL25, METTL25B, METTL2B, MFN1,
MFN2, MFSD12, MGAT1, MGC12916, MGRN1, MIB2, MICALL1, MICALL2, MIER3, MIF4GD, MIGA2, MILR1, MIMS1, MIMS2, MINDY2, MINK1, MIR101-1, MIR106B, MIR1181, MIR1184-1, MIR1184-2, MIR1184-3, MIR1204, MIR1206, MIR1207,
MIR1225, MIR1226, MIR1234, MIR1238, MIR1248, MIR126, MIR1282, MIR1292, MIR1304, MIR1307, MIR132, MIR1322, MIR133A1, MIR135A1, MIR139, MIR141, MIR148B, MIR150, MIR1539, MIR17, MIR181A1, MIR181A2, MIR181B1, MIR181B2, MIR186,
MIR18A, MIR196B, MIR19A, MIR19B1, MIR200C, MIR20A, MIR21, MIR2110, MIR212, MIR22, MIR223, MIR2276, MIR23A, MIR23AHG, MIR24-2, MIR2467, MIR26B, MIR27A, MIR2909, MIR3064, MIR3131, MIR3155A, MIR3155B, MIR3162, MIR3177,
MIR3187, MIR3190, MIR3191, MIR3193, MIR32, MIR320E, MIR324, MIR3609, MIR3648-1, MIR3651, MIR3677, MIR3687-1, MIR374A, MIR3913-1, MIR3913-2, MIR3916, MIR3939, MIR3944, MIR3945, MIR4295, MIR4315-1, MIR4315-2, MIR4426, MIR4461, MIR4479,
MIR4513, MIR4517, MIR4521, MIR4526, MIR4531, MIR4635, MIR4639, MIR4644, MIR4648, MIR4657, MIR4658, MIR4667, MIR4676, MIR4684, MIR4685, MIR4688, MIR4700, MIR4709, MIR4712, MIR4721, MIR4729, MIR4730, MIR4740, MIR4745, MIR4750,
MIR4754, MIR4762, MIR4766, MIR4769, MIR4783, MIR4787, MIR4797, MIR500B, MIR501, MIR502, MIR5047, MIR545, MIR548H4, MIR553, MIR570, MIR580, MIR615, MIR624, MIR628, MIR639, MIR658, MIR660, MIR663A, MIR663B, MIR744,
MIR765, MIR769, MIR877, MIR922, MIR92A1, MIR93, MIR937, MIR938, MIR940, MIR943, MIR98, MIRLET7A1, MIRLET7BHG, MIRLET7F1, MIRLET7F2, MITF, MKI67, MLEC, MLF2, MLLT6, MMGT1, MMP24, MOAP1, MOCS3, MOGS,
MORN5, MOSPD3, MPST, MPV17L2, MRFAP1, MRGBP, MRI1, MRPL17, MRPL18, MRPL21, MRPL27, MRPL34, MRPL36, MRPL37, MRPL43, MRPL47, MRPL50, MRPL51, MRPL57, MRPL58, MRPS2, MRPS25, MRPS26, MRPS34, MRPS7,
MSH3, MSL1, MSMO1, MSRB1, MST1P2, MT2A, MTA2, MTFMT, MTFR1L, MTHFD2, MTHFD2L, MTM1, MTMR4, MTMR9, MTREX, MTRNR2L3, MTRR, MTURN, MUS81, MUTYH, MX2, MYBBP1A, MYBPHL, MYDGF, MYG1,
MYL12B, MYL5, MYO1C, MYO1E, MYORG, MYPOP, MZT1, N4BP2L2-IT2, NAA16, NAE1, NAF1, NAGK, NAGLU, NAGPA, NAGS, NAIF1, NAPB, NARF, NASP, NAT14, NBAS, NBPF1, NCAPD2, NCAPD3, NCBP2,
NCBP3, NCDN, NCEH1, NCF1, NCKAP1, NCLN, NDUFA3, NDUFA6, NDUFA7, NDUFA8, NDUFAB1, NDUFAF5, NDUFAF6, NDUFB10, NDUFB11, NDUFB2, NDUFB3, NDUFB5, NDUFB7, NDUFC2, NDUFC2-KCTD14, NDUFS1, NDUFS3, NDUFS6, NDUFS8,
NEAT1, NECTIN2, NEDD1, NEDD8, NEDD8-MDP1, NEDD9, NEFH, NEK4, NES, NEU1, NFATC2IP, NFIX, NFKBIA, NFKBID, NFRKB, NGRN, NHLRC2, NHLRC3, NHSL1, NHSL1-AS1, NHSL3, NICOL1, NIFK, NIPAL3, NIPSNAP2,
NISCH, NKAP, NKIRAS1, NKX2-3, NKX6-1, NKX6-2, NLGN3, NLRX1, NMB, NME6, NMT1, NMUR1, NNT, NOAZFP, NOL10, NOL4L, NOL6, NOL8, NOL9, NOLC1, NOM1, NONO, NOP16, NOP2, NOP53,
NOP56, NOP58, NOXO1, NPAS4, NPB, NPEPPS, NPHP3, NPHP3-ACAD11, NPHP3-AS1, NPLOC4, NPRL2, NR1D1, NR2F6, NRIP2, NRN1L, NSA2, NSDHL, NSMCE4A, NSMF, NSUN4, NSUN5, NT5C, NT5DC3, NTAN1, NTN3,
NTNG2, NTSR1, NUBP2, NUCB1, NUDC, NUDT15, NUDT16L1, NUDT16L2P, NUDT19, NUP188, NUP85, NUP93, NUP98, NUTF2, NVL, NXPE3, NXT1, OCEL1, ODC1, ODF2, OGDH, OGFOD2, OGFOD3, OGG1, OLIG2,
OPRL1, OR2B11, OR4M2, ORC2, ORMDL3, OSBPL3, OSGEP, OSR2, OST4, OSTC, OSTM1, OTUD3, OTUD5, OVCA2, OVOL1, P3H1, P4HTM, PA2G4, PABIR2, PACS1, PACS2, PADI2, PADI4, PAICS, PAIP1,
PALS1, PAM, PANK2, PANX2, PAOX, PAQR4, PAQR7, PARD6A, PASK, PAXX, PBDC1, PBX2, PCBD1, PCBD2, PCBP1, PCBP1-AS1, PCBP4, PCCA, PCDH1, PCGF1, PCIF1, PCK2, PCM1, PCNA, PCNA-AS1,
PCNT, PCSK7, PCYOX1L, PDCD2, PDCD5, PDCD7, PDE4DIP, PDE6D, PDHA1, PDIA4, PDIK1L, PDK1, PDLIM7, PDPK1, PDRG1, PDXDC1, PDXDC2P-NPIPB14P, PDXP, PEBP1, PEDS1, PEDS1-UBE2V1, PEPD, PET100, PET117, PEX13,
PEX39, PFDN4, PGAM4, PGAP2, PGLS, PGP, PGPEP1, PGRMC1, PHAX, PHB2, PHC2, PHF10, PHF23, PHF7, PHF8, PHKA2, PHLDA1, PHLDA2, PHOX2A, PHPT1, PHTF2, PI4K2A, PI4K2B, PIAS3, PIBF1,
PIDD1, PIERCE1, PIF1, PIGC, PIGF, PIGH, PIGL, PIGM, PIGX, PIGY, PIK3C2A, PIK3R2, PILRA, PIN1, PINK1, PINX1, PIP4K2C, PIP5KL1, PITHD1, PITRM1, PIWIL2, PJVK, PKD2, PKN1, PKP4,
PLA2G15, PLA2G4B, PLAG1, PLAU, PLCB2, PLCB3, PLCG1, PLCL1, PLD2, PLEKHA8, PLEKHG2, PLEKHM1P1, PLIN2, PLIN3, PLK1, PLOD1, PLOD3, PLP2, PLPP6, PLPPR2, PLXNA2, PMM2, PMS2CL, PMS2P3, PNLDC1,
PNN, PNOC, POC1B, POC1B-GALNT4, PODNL1, POFUT4, POLM, POLR1B, POLR1G, POLR2C, POLR2D, POLR2G, POLR2H, POLR2I, POLR2J4, POLR2M, POLR3A, POLR3C, POLR3E, POLR3H, POLR3K, POMT2, POP7, POU5F1P4, PPA1,
PPAN, PPAN-P2RY11, PPARA, PPAT, PPCDC, PPDPF, PPIP5K2, PPM1F, PPM1G, PPM1J, PPP1CA, PPP1R13L, PPP1R14B, PPP1R16B, PPP1R26, PPP1R35, PPP1R7, PPP1R8, PPWD1, PQBP1, PRDM10, PRDM10-DT, PRDX3, PRDX6, PREB,
PRELID3B, PRKAR2A, PRKCH, PRKCI, PRKRA, PRMT1, PRMT9, PROC, PROSER1, PROSER2, PRPF3, PRPF31, PRPS2, PRR14, PRR32, PRRC1, PRTN3, PSEN2, PSMA5, PSMB3, PSMB4, PSMB8, PSMC6, PSMD1, PSMD3,
PSMD8, PSME3, PSMG2, PSPH, PTDSS2, PTGER1, PTGES2, PTGFRN, PTGS2, PTP4A3, PTPA, PTPN18, PTPN21, PTPN6, PTPRCAP, PTPRU, PUM3, PURG, PUS1, PUS10, PVR, PVT1, PWWP2A, PYGO2, PYROXD2,
PYY, QPRT, QSOX2, QTMAN, RAB11FIP2, RAB11FIP3, RAB15, RAB20, RAB28, RAB37, RAB39A, RAB3A, RAB3D, RAB3IP, RAB4B, RAB4B-EGLN2, RAB5B, RAB8A, RABAC1, RABEP2, RABGGTA, RABL6, RAC3, RACK1, RAD54L2,
RAD9A, RALGAPA2, RALGPS1, RAMAC, RANBP2, RAP2C, RAPGEFL1, RARA, RASD1, RASL11A, RASSF7, RAVER1, RBAK, RBAK-RBAKDN, RBBP4, RBIS, RBM10, RBM15B, RBM22, RBMX, RBSN, RC3H2, RCBTB1, RCCD1, RCL1,
RDH11, RDH14, RDH5, REC8, REEP2, REEP4, RELB, RET, REV3L, REX1BD, RFC2, RFFL, RFK, RFLNB, RFNG, RFX2, RFX8, RFXAP, RGPD5, RGS19, RHBDD2, RHBDF2, RHNO1, RILP, RILPL1,
RIN1, RING1, RIOK1, RIOK2, RIOX2, RMND1, RMND5A, RMP64, RNF103-CHMP3, RNF115, RNF122, RNF139, RNF167, RNF181, RNF187, RNF216P1, RNF217, RNF217-AS1, RNF34, RNF41, RNH1, RNMT, RNPC3, RNPS1, RNU6ATAC,
ROCK1P1, ROM1, ROPN1L, RPA4, RPAP3, RPIA, RPL14, RPL15, RPL17, RPL17-C18orf32, RPL19, RPL27, RPL27A, RPL29, RPL34, RPL39, RPL41, RPL7A, RPL8, RPP30, RPP38-DT, RPS10, RPS10-NUDT3, RPS13, RPS16,
RPS2, RPS20, RPS21, RPS23, RPS26, RPS28, RPS5, RPS6KA1, RPS6KA5, RPS6KB1, RPSA, RPUSD1, RRAGC, RRAGD, RRM2, RRN3P3, RRP15, RRP1B, RRP36, RRP7A, RRS1, RSAD1, RSL1D1, RSPH6A, RSPH9,
RTCA, RTF1, RTL10, RTL5, RTL8A, RTN2, RUFY1, RUFY2, RUFY3, RUNDC1, RUVBL2, RXFP4, S100A5, S100A8, S100A9, S100PBP, SAMD10, SAMD15, SAMD4A, SAMSN1, SAR1B, SASH1, SAT1, SBNO1, SCAMP3,
SCAMP4, SCAPER, SCARB1, SCARNA1, SCARNA11, SCARNA12, SCARNA18, SCARNA3, SCARNA7, SCGB1C1, SCLT1, SCO2, SCRIB, SCRT1, SCRT2, SCT, SCYL1, SDC3, SDE2, SDHA, SDHAF1, SDHAP1, SDHD, SEBOX, SEC11C,
SEC24A, SEC31A, SEC31B, SEC61B, SEC61G, SEH1L, SELENOF, SELENOK, SELENOO, SELENOS, SEMA3B, SEMA3F, SEMA4C, SENP3, SENP3-EIF4A1, SEPHS2, SEPTIN6, SERINC4, SERP1, SERPINB8, SERTAD1, SET, SETD4, SEZ6L, SEZ6L2,
SF3A3, SF3B6, SFI1, SFMBT2, SFSWAP, SGF29, SGPP1, SGSH, SGSM2, SH2B1, SH3BP1, SH3BP4, SH3GLB2, SHBG, SHFL, SHKBP1, SHLD2, SHPRH, SHQ1, SIGLEC9, SIN3A, SIPA1L3, SIRPB1, SIRPD, SIRT6,
SIRT7, SIVA1, SKA3, SKIC3, SKOR1, SKP1, SKP2, SLBP, SLC11A2, SLC12A2, SLC12A7, SLC13A3, SLC16A1, SLC17A5, SLC18A1, SLC19A1, SLC19A2, SLC20A2, SLC22A20P, SLC25A1, SLC25A11, SLC25A20, SLC25A25, SLC25A28, SLC25A32,
SLC25A43, SLC25A44, SLC25A5, SLC25A5-AS1, SLC26A11, SLC26A2, SLC26A6, SLC27A1, SLC27A3, SLC2A13, SLC2A4, SLC2A8, SLC30A5, SLC33A2, SLC35A1, SLC35A5, SLC35B2, SLC35C1, SLC35D3, SLC38A12, SLC39A13, SLC3A2, SLC44A2, SLC46A2, SLC4A7,
SLC52A2, SLC5A5, SLC61A1, SLC66A3, SLC71A2, SLC7A5, SLC7A5P2, SLC8B1, SLC9A3-OT1, SLC9A6, SLC9A8, SLC9A9, SLC9B2, SLFN11, SLFN5, SLMO2-ATP5E, SMARCA4, SMARCC2, SMARCD1, SMARCD3, SMC4, SMCR8, SMG6, SMG9, SMIM15,
SMIM19, SMIM5, SMYD2, SNAP47, SNAPC2, SNAPC3, SNAPIN, SNED1, SNHG1, SNHG29, SNHG6, SNHG8, SNHG9, SNIP1, SNORA10, SNORA11B, SNORA13, SNORA15, SNORA16A, SNORA18, SNORA24, SNORA27, SNORA29, SNORA31, SNORA33,
SNORA3A, SNORA3B, SNORA4, SNORA40, SNORA41, SNORA44, SNORA50C, SNORA51, SNORA53, SNORA55, SNORA56, SNORA57, SNORA5A, SNORA5B, SNORA5C, SNORA6, SNORA61, SNORA62, SNORA63, SNORA64, SNORA65, SNORA67, SNORA68, SNORA69, SNORA71A,
SNORA78, SNORA7B, SNORA80B, SNORA81, SNORA84, SNORD10, SNORD100, SNORD102, SNORD104, SNORD105, SNORD11, SNORD110, SNORD11B, SNORD138, SNORD15B, SNORD17, SNORD19B, SNORD1A, SNORD1B, SNORD21, SNORD22, SNORD23, SNORD24, SNORD25, SNORD26,
SNORD27, SNORD28, SNORD29, SNORD30, SNORD31, SNORD32A, SNORD33, SNORD34, SNORD35A, SNORD35B, SNORD36A, SNORD36B, SNORD36C, SNORD37, SNORD38A, SNORD38B, SNORD44, SNORD47, SNORD49A, SNORD49B, SNORD5, SNORD50A, SNORD51, SNORD52, SNORD53,
SNORD54, SNORD56, SNORD57, SNORD58A, SNORD58B, SNORD58C, SNORD60, SNORD61, SNORD65, SNORD66, SNORD69, SNORD70, SNORD71, SNORD73A, SNORD74, SNORD75, SNORD76, SNORD77, SNORD78, SNORD79, SNORD80, SNORD81, SNORD82, SNORD83A, SNORD83B,
SNORD86, SNORD87, SNORD90, SNORD92, SNORD97, SNORD99, SNRNP25, SNRNP27, SNRNP40, SNRPA1, SNRPD3, SNX11, SNX16, SNX17, SNX21, SNX25, SNX8, SOCS2, SOCS3, SORT1, SOX15, SOX4, SP2, SP9, SPATA13,
SPATA25, SPATA32, SPATA33, SPCS1, SPCS3, SPECC1L, SPG21, SPHAR, SPINT2, SPIRE1, SPIRE2, SPN, SPOCK1, SPPL2B, SPR, SPRING1, SPRY4, SPRYD3, SPSB3, SPTAN1, SRBD1, SRFBP1, SRGAP2, SRGAP2B, SRP14,
SRP54, SRP68, SRP9, SRPK3, SRPRA, SRR, SRSF10, SRSF12, SRSF2, SSH2, SSNA1, SSPOP, ST13, ST3GAL2, ST3GAL3, ST3GAL4, STARD5, STAU2, STBD1, STIP1, STK40, STMP1, STON1, STON1-GTF2A1L, STPG1,
STRA13, STRADA, STRIP1, STRIP2, STX10, STX2, STX4, STX5, STYX, SUCLA2, SUMO2, SUN2, SUPT4H1, SURF6, SUV39H2, SUZ12, SYAP1, SYF2, SYNE3, SYNGR1, SYNGR2, SYS1, SYS1-DBNDD2, SYT2, SYVN1,
TAB3, TACR3, TAF10, TAF12, TAF8, TAGLN, TAL1, TAMM41, TAOK2, TARS3, TAX1BP3, TBC1D10A, TBC1D13, TBC1D17, TBC1D25, TBC1D2B, TBC1D30, TBCB, TBCC, TBCD, TBL3, TBX6, TCAF1, TCF20, TCF3,
TCFL5, TCOF1, TCP1, TDG, TEC, TECR, TEDC1, TEKTIP1, TELO2, TERF1, TESK1, TESK2, TEX2, TEX22, TEX261, TFAP2E, TFB2M, TFE3, TFPT, TFRC, TGFA, TGIF2, TGIF2-RAB5IF, TGS1, THAP11,
THAP5, THEM6, THEMIS2, THG1L, THOC6, TIAL1, TIGD2, TIGD3, TIMM10, TIMM13, TIMM17B, TIMM29, TIMM8B, TIPE1, TIPRL, TIRAP, TLCD3B, TLR1, TM7SF2, TM9SF1, TMA7, TMC4, TMCC1, TMED1, TMED2,
TMED8, TMEM106A, TMEM109, TMEM121B, TMEM132A, TMEM135, TMEM138, TMEM141, TMEM150A, TMEM175, TMEM176A, TMEM176B, TMEM184B, TMEM186, TMEM200B, TMEM201, TMEM214, TMEM222, TMEM242, TMEM255B, TMEM268, TMEM35B, TMEM39B, TMEM41A, TMEM43,
TMEM53, TMEM62, TMEM68, TMEM70, TMEM80, TMEM86A, TMEM95, TMIE, TMOD4, TMSB10, TMSB4X, TMUB2, TMX1, TMX2, TMX2-CTNND1, TMX4, TNFRSF11A, TNFSF13, TNK2, TNRC6C, TOE1, TOGARAM1, TOMM22, TOMM40, TOMM40L,
TOMM5, TOMM6, TOP1MT, TOP3A, TOR1B, TP53, TP53INP2, TPCN1, TPGS1, TPMT, TPPP3, TPRG1L, TPTEP1, TRAF2, TRAF3IP2-AS1, TRAF4, TRAF7, TRAFD1, TRAPPC5, TREX1, TRIL, TRIM17, TRIM21, TRIM47, TRIM5,
TRIM65, TRIM71, TRIQK, TRIT1, TRMT44, TRMU, TRNT1, TRRAP, TRUB2, TSACC, TSLIG1, TSLIG3A, TSN, TSNARE1, TSPAN17, TSPAN33, TSPOAP1, TSPYL1, TSPYL2, TSR1, TSR2, TSSC4, TSSK3, TSSK4, TST,
TSTD1, TTBK2, TTC14, TTC19, TTC31, TTC33, TTC36, TTC39B, TTC5, TTC9C, TTF1, TTI2, TTLL12, TUBA1C, TUBA4A, TUBA4B, TUBA8, TUBB1, TUBB6, TUBD1, TUBGCP2, TUBGCP3, TUBGCP4, TUBGCP6, TUFM,
TUFT1, TULP4, TUT4, TWF1, TWF2, TWNK, TXN, TXNDC16, TXNDC17, TXNDC5, TXNDC9, TXNL4B, TYK2, TYW3, UAP1L1, UBA2, UBA5, UBA52, UBALD1, UBALD2, UBAP2L, UBE2S, UBE3D, UBE4A, UBL4A,
UBL5, UBLCP1, UBQLN4, UBR7, UBTD2, UBXN1, UBXN4, UCK1, UFM1, UGGT1, UGGT2, UHRF1, ULBP1, UNC119B, UNC13D, UPRT, UQCC2, UQCC3, UQCR10, UQCRB, UQCRC2, UQCRH, UROD, UROS, USB1,
USF1, USP1, USP16, USP20, USP37, USP39, USP42, USP45, USP46, USP48, USP49, USP5, UTP11, UTP14C, UTP3, UTP6, VAMP1, VAMP2, VAMP5, VAMP8, VDAC1, VDR, VENTX, VEZT, VGF,
VIPAS39, VIRMA, VPS13B, VPS18, VPS26A, VPS26B, VPS33B, VPS36, VPS53, VPS54, VRK3, VTI1A, VWA3B, WASH2P, WBP1, WBP2, WDR13, WDR24, WDR36, WDR4, WDR53, WDR55, WDR5B, WDR6, WDR73,
WDR77, WDR87, WDR97, WDTC1, WFDC3, WIPF1, WIZ, WNK4, WNT1, WNT10B, WRAP53, WWC2, WWC2-AS2, XAB2, XKR7, XKR9, XPNPEP3, XRCC6, XTBD1, YAF2, YARS1, YBEY, YEATS2, YEATS4, YES1,
YIPF2, YIPF5, YJU2, YOD1, YPEL3, YY1AP1, ZACN, ZBTB2, ZBTB24, ZBTB25, ZBTB26, ZBTB3, ZBTB37, ZBTB39, ZBTB42, ZBTB6, ZBTB7B, ZC2HC1A, ZC2HC1C, ZC3H10, ZC3H14, ZC3H7B, ZCCHC14, ZCCHC17, ZDHHC14,
ZDHHC17, ZDHHC6, ZDHHC7, ZFAND1, ZFAND2A, ZFAND2B, ZFAT-AS1, ZFP62, ZFPM1, ZFYVE16, ZFYVE19, ZFYVE26, ZKSCAN8, ZMAT2, ZMPSTE24, ZNF124, ZNF189, ZNF195, ZNF197, ZNF20, ZNF202, ZNF212, ZNF251, ZNF252P, ZNF252P-AS1,
ZNF263, ZNF277, ZNF281, ZNF282, ZNF3, ZNF324, ZNF33A, ZNF394, ZNF395, ZNF407, ZNF44, ZNF460, ZNF467, ZNF469, ZNF473, ZNF48, ZNF511, ZNF557, ZNF575, ZNF576, ZNF595, ZNF623, ZNF627, ZNF628, ZNF639,
ZNF646, ZNF668, ZNF674, ZNF684, ZNF696, ZNF7, ZNF718, ZNF767P, ZNF775, ZNF778, ZNF780A, ZNF782, ZNF804A, ZNF821, ZNF862, ZNF92, ZNHIT1, ZNHIT2, ZSCAN29, ZSWIM1, ZSWIM7, ZSWIM8, ZW10, ZYG11B
